microRNA set: hsa04330 Notch signaling pathway
Species: Homo sapiens
Database: miEAA, miRWalk Pathways mature

microRNAs (97):
hsa-miR-9-5p hsa-miR-130b-5p hsa-let-7e-5p hsa-miR-106b-5p hsa-miR-106a-5p hsa-miR-374a-5p hsa-miR-34a-5p hsa-miR-132-3p hsa-miR-326 hsa-miR-193b-3p hsa-miR-144-3p hsa-miR-107 hsa-miR-141-3p hsa-miR-24-3p hsa-miR-103a-3p hsa-miR-181d-5p hsa-miR-181b-5p hsa-miR-149-5p hsa-miR-23a-3p hsa-miR-19a-3p hsa-miR-34c-5p hsa-miR-23b-3p hsa-miR-375-3p hsa-miR-26a-5p hsa-miR-200c-3p
hsa-miR-935 hsa-miR-137-3p hsa-miR-192-5p hsa-miR-21-5p hsa-miR-181c-5p hsa-miR-18a-3p hsa-miR-122-5p hsa-miR-940 hsa-miR-339-5p hsa-miR-331-3p hsa-miR-18a-5p hsa-miR-524-5p hsa-miR-27b-3p hsa-miR-1-3p hsa-miR-324-3p hsa-miR-140-5p hsa-miR-194-5p hsa-miR-25-3p hsa-miR-206 hsa-miR-34b-3p hsa-miR-20a-5p hsa-miR-29c-3p hsa-miR-129-5p hsa-miR-378a-3p hsa-miR-182-5p
hsa-miR-199b-5p hsa-miR-562 hsa-miR-145-5p hsa-miR-30a-5p hsa-miR-615-3p hsa-miR-221-3p hsa-miR-17-5p hsa-miR-769-5p hsa-miR-183-5p hsa-miR-215-5p hsa-miR-26b-5p hsa-miR-93-3p hsa-miR-10a-5p hsa-miR-30a-3p hsa-miR-222-3p hsa-miR-92a-3p hsa-miR-1301-3p hsa-miR-197-3p hsa-let-7b-5p hsa-miR-93-5p hsa-miR-200b-3p hsa-miR-100-5p hsa-miR-484 hsa-miR-320a-3p hsa-miR-32-5p
hsa-miR-31-5p hsa-miR-19b-3p hsa-miR-155-5p hsa-miR-449a hsa-miR-181a-5p hsa-miR-98-5p hsa-miR-125b-5p hsa-miR-17-3p hsa-miR-196a-5p hsa-miR-335-5p hsa-let-7c-5p hsa-miR-744-5p hsa-miR-10b-5p hsa-miR-671-5p hsa-miR-124-3p hsa-miR-296-3p hsa-miR-150-5p hsa-miR-16-5p hsa-miR-429 hsa-miR-30c-5p hsa-miR-449b-5p hsa-miR-2110
